Presomitic mesoderm, Gastruloids
Mus musculus, singleCellBase

Papers: Single-cell and spatial transcriptomics reveal somitogenesis in gastruloids
Tissue: Gastruloids

Markers, PMID 32076263 (2):
Hes7, Tbx6
